Transcription factor: MSANTD3 (Myb/SANT DNA binding domain containing 3)
Species: Homo sapiens
Database: ChEA3 tissue library, upper GI
Content: genes co-expressed with the factor in samples of this tissue

Co-expressed genes (300):
HSPA8P18 KRT18P17 EPOP PRDX2P1 PCDHA3 DUTP3 RHOT1P3 SIRPD AC006994.3 OR14C36 OGFOD1P1 RTN3P1 DRGX CTD-3105H18.4 MSH4 ZNF155 CARTPT RP1-281H8.3 RP11-420J11.1 CENPS GCNT1P3 GPR68 PENK IFIT1B HOXB9
SH3BP4 FGF1 AL022067.1 GSDME ENC1 FRMD3 PCSK2 SYT3 CTD-2013N17.1 UBE2QL1 GAL C8orf89 OSTN MEGF11 PTDSS1 PLPP4 PDCD1LG2 SLIT1 RP3-422G23.4 ENO2 GAPDHP1 POP1 APOC2 RP11-567G24.1 RGS11
SLC1A2 CAMKV ACOT9 ODAD4 GBX2 MATCAP2 SLC8A3 HNRNPA1P43 LRRC18 HMGN2P17 NOS1 CDC6 RPS15AP36 RPL7P57 HTR5A SSX6P NOL8P1 MTND5P24 NDC1 SLC2A6 CTD-2282P23.1 CHRNA3 SCML2P1 STIP1 ELOVL2
KRT7 TMEM198 SEPTIN5 ZNF863P RP11-61G24.1 FAM27D1 CD8B CALCR OXSR1 KRT87P AGPS KNTC1 SMPD3 RTL5 PSMD2 HK1 RPS8P10 TSN RP11-983G14.3 KREMEN2 HSP90AB1 PHOX2B CAP1 ATP6V0D1 YWHAH
RP11-500M8.7 TPM3 HIVEP3 PODXL2 GARNL3 DTNBP1 TAGLN3 GPR61 C1orf87 SOCS6 SMIM21 NDRG4 SLC25A4 NPY4R2 PTPMT1 ACTG1 FLII PPP1R26 CHRM4 EHD1 UBE2Z MFSD6 NSMF PGAM5 TAGLN2
DCX CSE1L PFKP KIF26A LGALS8 KIF3B KRT80 SQLE AP1S1 WDR76 SF3B3 ZBTB24 KCTD5 ATP1B1P1 ACTB SMIM13 SEPTIN9 CRMP1 SH3RF3 PRMT6 SAC3D1 BASP1 GRIA2 CCT2 JPH4
GTPBP1 GRIK1 LAMC2 VCP NPY SERPINE1 RANGAP1 THAP4 MYH9 PTGR3 CHGB INO80B-WBP1 RP11-195B21.3 CLDN9 DOK7 RP5-850E9.3 RP4-803A2.1 KRT8 PLAU TK1 UNC13A RETREG2 RPL21P42 ASL NCOA7
CLP1 ACTBL2 MATN3 KRT18 ITGA3 LPCAT1 TUBB4B TNFRSF21 PPIAP3 PRPH CCT3 SLC16A3 RP11-553P9.1 CTSZ GPRC5A ULBP3 RP11-492D6.3 PDLIM5 CENPB GPR39 ANXA2 NUDCD3 RMC1 PPP1CA NRCAM
NECAB2 GSS PDGFB NCAPD2 QRFPR TUFM ZMYND15 LRRN2 ETV1 PPP3R2 CSK SLC39A1 RTN3 NUCLEOLIN SCYL1 DNTTIP1 JOSD1 DKK1 ATP2C1 CCT5 GARS1 TUFT1 PPP4R3B DPAGT1 EXOC6
CCNE1 ZFP57 NQO1 BNIP3P11 MARS1 ASF1B MSN FSCN1 RIPK2 MDH2 DPYSL3 TUBB NRG3 RP11-201K10.3 DNER KDM1A IFI44 OXCT2 MAPRE1 EPRS1 RP11-327P2.7 SYF2 FLNB PFN1 TNFRSF10B
TRIP13 TXNRD1 PTPRR FAM162B TIGD3 PPIAP19 PROSER2 WDR1 ARHGDIA RP11-516A11.1 TCTA R3HDM1 BAG5 ICAM1 ACLY PEA15 TRIM16 JPT2 IRX2-DT DAG1 DPP3 NCEH1 CFL1 OR1AB1P CLSTN1
BCAP31 SLC25A5P5 ITGB4 GOT2 GEMIN8P4 HOXD4 ANXA3 PIP5K1A RABGAP1L FBXO45 ALDH1A3 SENP3-EIF4A1 LRFN4 MCM7 OPTN VOPP1 CTD-2623N2.3 WDR47 SEC61A1 B4GALNT1 MYO1E CDS1 ZNF280A MYBL2 ITGA2
